# comma-shaped body morphogenesis (GO:0072049)

Organism: Homo sapiens
Source: miEAA, GO Annotations indirect mature

microRNAs (4):
- hsa-miR-552-5p
- hsa-miR-200a-3p
- hsa-miR-141-3p
- hsa-miR-302c-5p
